Organism: Homo sapiens
Source: DSigDB
Evidence: Therapeutic Target Database

Inhibitor (4):
CDK1 CDK2 CDK5 PYGM

Compound: indirubin-5-sulphonate
